Organism: Homo sapiens
Source: Harmonizome dataset Reactome Pathways 2024
Set type: pathway
Association: protein-pathway associations from curated pathways
Measurement: association by literature curation

Genes (80):
ABRAXAS1, ATM, ATR, ATRIP, BABAM1, BABAM2, BARD1, BLM, BRCA1, BRCC3, BRIP1, CCNA1, CCNA2, CDK2, CHEK1, CLSPN, DNA2, EXO1, H2AX, H2BC1, H2BC11, H2BC12, H2BC12L, H2BC13, H2BC14,
H2BC15, H2BC17, H2BC21, H2BC26, H2BC3, H2BC4, H2BC5, H2BC9, H3-4, H4C1, HERC2, HUS1, KAT5, MDC1, MRE11, NBN, NSD2, PIAS4, PPP4C, PPP4R2, RAD1, RAD17, RAD50, RAD9A, RAD9B,
RBBP8, RFC2, RFC3, RFC4, RFC5, RHNO1, RMI1, RMI2, RNF168, RNF4, RNF8, RPA1, RPA2, RPA3, RPS27A, SIRT6, SUMO2, TIMELESS, TIPIN, TOP3A, TOPBP1, TP53BP1, UBA52, UBB, UBC,
UBE2I, UBE2N, UBE2V2, UIMC1, WRN

Gene list: Processing of DNA double-strand break ends
Link: https://reactome.org/PathwayBrowser/#/R-HSA-5693607
